RIOK2 (RIO kinase 2)
Homo sapiens, KEA3, STRING.bind library

Content: physical partners from STRING

Interacting proteins (124):
A1BG-AS1 BEND3 BYSL CSNK1A1 CSNK1A1L CSNK1D CSNK1E CSNK1G1 CSNK1G2 CSNK1G3 DIMT1 DOCK4 EIF2A EIF3A EIF3B EIF3L EWSR1 FAU G3BP1 HECTD1 HP1BP3 IMP3 ISG15 KRR1 LTV1
MRPL4 MRPS10 MRPS11 MRPS12 MRPS14 MRPS15 MRPS2 MRPS27 MRPS5 MRPS7 NEDD8 NEDD8-MDP1 NHP2 NOB1 NOC4L NOP14 NSA2 OASL PARP1 PNO1 RAD23A RAD23B RIOK1 RIOK3 RPL4
RPL7A RPP14 RPP21 RPP25 RPP30 RPP38 RPP40 RPS10 RPS11 RPS12 RPS13 RPS14 RPS15 RPS15A RPS16 RPS17 RPS18 RPS19 RPS2 RPS20 RPS21 RPS23 RPS24 RPS25 RPS26
RPS27 RPS27A RPS27L RPS28 RPS29 RPS3 RPS3A RPS4X RPS5 RPS6 RPS7 RPS8 RPS9 RPSA RPSA2 RRP1 RRP12 RRP1B RSRC1 SMARCB1 SMARCC1 SMARCC2 SMKR1 SNU13 TFB2M
TSR1 TSR2 TTBK1 TTBK2 UBB UBBP4 UBC UBD UBL4A UBL4B UBL7 UBQLN1 UBQLN2 UBQLN3 UBQLN4 UBQLNL UTP20 VPS26A VPS35 VRK1 VRK2 VRK3 ZDBF2 ZFAND4
